Cardiovascular
Mus musculus, miEAA, TransmiR Tissues precursor

microRNAs (546):
mmu-let-7a-2, mmu-let-7e, mmu-let-7f-2, mmu-let-7g, mmu-let-7i, mmu-mir-100, mmu-mir-101a, mmu-mir-101b, mmu-mir-101c, mmu-mir-103-1, mmu-mir-103-2, mmu-mir-106b, mmu-mir-1190, mmu-mir-1191b, mmu-mir-1192, mmu-mir-12180, mmu-mir-12181, mmu-mir-12184, mmu-mir-12185, mmu-mir-12186, mmu-mir-12188, mmu-mir-12191, mmu-mir-12192, mmu-mir-12193, mmu-mir-12194,
mmu-mir-12197, mmu-mir-12200, mmu-mir-12201, mmu-mir-12202, mmu-mir-12205, mmu-mir-125a, mmu-mir-125b-1, mmu-mir-126a, mmu-mir-126b, mmu-mir-129-1, mmu-mir-129-2, mmu-mir-1291, mmu-mir-1306, mmu-mir-130b, mmu-mir-132, mmu-mir-133a-1, mmu-mir-133a-2, mmu-mir-139, mmu-mir-140, mmu-mir-143, mmu-mir-145a, mmu-mir-146b, mmu-mir-147, mmu-mir-148b, mmu-mir-151,
mmu-mir-155, mmu-mir-1668, mmu-mir-17, mmu-mir-181a-1, mmu-mir-181b-1, mmu-mir-1839, mmu-mir-1843a, mmu-mir-1843b, mmu-mir-185, mmu-mir-186, mmu-mir-188, mmu-mir-1892, mmu-mir-1893, mmu-mir-1894, mmu-mir-18a, mmu-mir-1902, mmu-mir-1903, mmu-mir-1905, mmu-mir-190b, mmu-mir-191, mmu-mir-192, mmu-mir-1928, mmu-mir-1929, mmu-mir-1930, mmu-mir-1931,
mmu-mir-1932, mmu-mir-1933, mmu-mir-1934, mmu-mir-1936, mmu-mir-1938, mmu-mir-193a, mmu-mir-193b, mmu-mir-194-2, mmu-mir-1942, mmu-mir-1943, mmu-mir-1945, mmu-mir-1946b, mmu-mir-1947, mmu-mir-1949, mmu-mir-1951, mmu-mir-1953, mmu-mir-1954, mmu-mir-1955, mmu-mir-1958, mmu-mir-195a, mmu-mir-1960, mmu-mir-1962, mmu-mir-1963, mmu-mir-1966, mmu-mir-1967,
mmu-mir-196a-1, mmu-mir-1970c, mmu-mir-1981, mmu-mir-1982, mmu-mir-199a-2, mmu-mir-19a, mmu-mir-19b-1, mmu-mir-1a-1, mmu-mir-1a-2, mmu-mir-1b, mmu-mir-207, mmu-mir-208a, mmu-mir-20a, mmu-mir-210, mmu-mir-212, mmu-mir-2139, mmu-mir-214, mmu-mir-218-1, mmu-mir-218-2, mmu-mir-219a-1, mmu-mir-219c, mmu-mir-21a, mmu-mir-22, mmu-mir-23a, mmu-mir-23b,
mmu-mir-24-1, mmu-mir-24-2, mmu-mir-25, mmu-mir-26a-1, mmu-mir-26a-2, mmu-mir-26b, mmu-mir-27a, mmu-mir-27b, mmu-mir-2861, mmu-mir-28a, mmu-mir-290b, mmu-mir-292b, mmu-mir-29b-2, mmu-mir-29c, mmu-mir-301a, mmu-mir-301b, mmu-mir-3057, mmu-mir-3058, mmu-mir-3060, mmu-mir-3064, mmu-mir-3065, mmu-mir-3066, mmu-mir-3068, mmu-mir-3069, mmu-mir-3073b,
mmu-mir-3074-2, mmu-mir-3075, mmu-mir-3076, mmu-mir-3077, mmu-mir-3082, mmu-mir-3083b, mmu-mir-3084-1, mmu-mir-3084-2, mmu-mir-3086, mmu-mir-3087, mmu-mir-3091, mmu-mir-3092, mmu-mir-3094, mmu-mir-3099, mmu-mir-30c-1, mmu-mir-30c-2, mmu-mir-30d, mmu-mir-30e, mmu-mir-3101, mmu-mir-3102, mmu-mir-3109, mmu-mir-3112, mmu-mir-3113, mmu-mir-32, mmu-mir-320,
mmu-mir-322, mmu-mir-324, mmu-mir-328, mmu-mir-33, mmu-mir-330, mmu-mir-331, mmu-mir-335, mmu-mir-339, mmu-mir-340, mmu-mir-342, mmu-mir-345, mmu-mir-3473c, mmu-mir-3473d, mmu-mir-3473e, mmu-mir-3473f, mmu-mir-3473g, mmu-mir-351, mmu-mir-3535, mmu-mir-3569, mmu-mir-3572, mmu-mir-3618, mmu-mir-362, mmu-mir-378c, mmu-mir-3960, mmu-mir-3962,
mmu-mir-3971, mmu-mir-423, mmu-mir-425, mmu-mir-449a, mmu-mir-449b, mmu-mir-449c, mmu-mir-455, mmu-mir-466f-4, mmu-mir-466i, mmu-mir-484, mmu-mir-486b, mmu-mir-491, mmu-mir-497a, mmu-mir-497b, mmu-mir-499, mmu-mir-500, mmu-mir-501, mmu-mir-503, mmu-mir-505, mmu-mir-5100, mmu-mir-5101, mmu-mir-5103, mmu-mir-5104b, mmu-mir-5112, mmu-mir-5113,
mmu-mir-5114, mmu-mir-5116, mmu-mir-5121, mmu-mir-5122, mmu-mir-5123, mmu-mir-5125, mmu-mir-5126, mmu-mir-5128, mmu-mir-5129, mmu-mir-5130, mmu-mir-5131, mmu-mir-5132, mmu-mir-5133, mmu-mir-5135, mmu-mir-5136, mmu-mir-532, mmu-mir-546, mmu-mir-5615-1, mmu-mir-5616, mmu-mir-5618, mmu-mir-5619, mmu-mir-5620, mmu-mir-5621, mmu-mir-5624, mmu-mir-5626,
mmu-mir-5627, mmu-mir-5709, mmu-mir-5710, mmu-mir-574, mmu-mir-592, mmu-mir-615, mmu-mir-6236, mmu-mir-6341, mmu-mir-6345, mmu-mir-6352, mmu-mir-6353, mmu-mir-6367, mmu-mir-6371, mmu-mir-6372, mmu-mir-6374, mmu-mir-6376, mmu-mir-6385, mmu-mir-6387, mmu-mir-6391, mmu-mir-6399, mmu-mir-6400, mmu-mir-6403, mmu-mir-6405, mmu-mir-6407, mmu-mir-6409,
mmu-mir-6414, mmu-mir-6418, mmu-mir-6516, mmu-mir-6537, mmu-mir-6538, mmu-mir-6539, mmu-mir-6541, mmu-mir-6546, mmu-mir-664, mmu-mir-669n, mmu-mir-671, mmu-mir-6715, mmu-mir-674, mmu-mir-675, mmu-mir-677, mmu-mir-678, mmu-mir-686, mmu-mir-687, mmu-mir-688, mmu-mir-6896, mmu-mir-6897, mmu-mir-6898, mmu-mir-6899, mmu-mir-6900, mmu-mir-6901,
mmu-mir-6902, mmu-mir-6904, mmu-mir-6905, mmu-mir-6907, mmu-mir-6908, mmu-mir-691, mmu-mir-6910, mmu-mir-6911, mmu-mir-6913, mmu-mir-6914, mmu-mir-6915, mmu-mir-6916, mmu-mir-6917, mmu-mir-6919, mmu-mir-692-3, mmu-mir-6920, mmu-mir-6921, mmu-mir-6922, mmu-mir-6925, mmu-mir-6926, mmu-mir-6928, mmu-mir-6929, mmu-mir-693, mmu-mir-6930, mmu-mir-6931,
mmu-mir-6933, mmu-mir-6934, mmu-mir-6935, mmu-mir-6936, mmu-mir-6939, mmu-mir-694, mmu-mir-6940, mmu-mir-6941, mmu-mir-6942, mmu-mir-6943, mmu-mir-6944, mmu-mir-6945, mmu-mir-6946, mmu-mir-6947, mmu-mir-6948, mmu-mir-695, mmu-mir-6950, mmu-mir-6951, mmu-mir-6952, mmu-mir-6953, mmu-mir-6955, mmu-mir-6956, mmu-mir-6958, mmu-mir-6959, mmu-mir-6962,
mmu-mir-6963, mmu-mir-6964, mmu-mir-6965, mmu-mir-6966, mmu-mir-6967-1, mmu-mir-6967-2, mmu-mir-6968, mmu-mir-697, mmu-mir-6970, mmu-mir-6971, mmu-mir-6973a, mmu-mir-6975, mmu-mir-6976, mmu-mir-6977, mmu-mir-6978, mmu-mir-6979, mmu-mir-6980, mmu-mir-6981, mmu-mir-6984, mmu-mir-6986, mmu-mir-6988, mmu-mir-6990, mmu-mir-6991, mmu-mir-6993, mmu-mir-6994,
mmu-mir-6995, mmu-mir-6996, mmu-mir-6997, mmu-mir-6998, mmu-mir-6999, mmu-mir-700, mmu-mir-7001, mmu-mir-7002, mmu-mir-7003, mmu-mir-7004, mmu-mir-7005, mmu-mir-7006, mmu-mir-7008, mmu-mir-7009, mmu-mir-701, mmu-mir-7012, mmu-mir-7014, mmu-mir-7015, mmu-mir-7016, mmu-mir-7017, mmu-mir-7018, mmu-mir-7019, mmu-mir-702, mmu-mir-7020, mmu-mir-7021,
mmu-mir-7022, mmu-mir-7023, mmu-mir-7024, mmu-mir-7025, mmu-mir-7026, mmu-mir-7027, mmu-mir-7028, mmu-mir-7029, mmu-mir-7030, mmu-mir-7031, mmu-mir-7032, mmu-mir-7033, mmu-mir-7034, mmu-mir-7035, mmu-mir-7036b, mmu-mir-7037, mmu-mir-7038, mmu-mir-7039, mmu-mir-704, mmu-mir-7041, mmu-mir-7042, mmu-mir-7043, mmu-mir-7044, mmu-mir-7045, mmu-mir-7046,
mmu-mir-7049, mmu-mir-705, mmu-mir-7051, mmu-mir-7052, mmu-mir-7053, mmu-mir-7054, mmu-mir-7055, mmu-mir-7057, mmu-mir-7059, mmu-mir-706, mmu-mir-7061, mmu-mir-7062, mmu-mir-7063, mmu-mir-7064, mmu-mir-7065, mmu-mir-7066, mmu-mir-7067, mmu-mir-7068, mmu-mir-7069, mmu-mir-707, mmu-mir-7071, mmu-mir-7073, mmu-mir-7074, mmu-mir-7075, mmu-mir-7077,
mmu-mir-7078, mmu-mir-7079, mmu-mir-7081, mmu-mir-7082, mmu-mir-7083, mmu-mir-7084, mmu-mir-7085, mmu-mir-7087, mmu-mir-7088, mmu-mir-7089, mmu-mir-709, mmu-mir-7090, mmu-mir-7092, mmu-mir-7115, mmu-mir-7116, mmu-mir-7117, mmu-mir-7119, mmu-mir-718, mmu-mir-719, mmu-mir-7212, mmu-mir-7213, mmu-mir-7215, mmu-mir-7219, mmu-mir-7223, mmu-mir-7226,
mmu-mir-7227, mmu-mir-7231, mmu-mir-7235, mmu-mir-7237, mmu-mir-7243, mmu-mir-744, mmu-mir-7578, mmu-mir-759, mmu-mir-760, mmu-mir-761, mmu-mir-762, mmu-mir-7647, mmu-mir-7648, mmu-mir-7650, mmu-mir-7651, mmu-mir-7652, mmu-mir-7653, mmu-mir-7654, mmu-mir-7655, mmu-mir-7657, mmu-mir-7658, mmu-mir-7659, mmu-mir-7661, mmu-mir-7662, mmu-mir-7663,
mmu-mir-7664, mmu-mir-7665, mmu-mir-7666, mmu-mir-7667, mmu-mir-7668, mmu-mir-7669, mmu-mir-7670, mmu-mir-7671, mmu-mir-7672, mmu-mir-7674, mmu-mir-7675, mmu-mir-7676-2, mmu-mir-7677, mmu-mir-7682, mmu-mir-7687, mmu-mir-7688, mmu-mir-7a-1, mmu-mir-8092, mmu-mir-8093, mmu-mir-8094, mmu-mir-8097, mmu-mir-8098, mmu-mir-8099-1, mmu-mir-8100, mmu-mir-8101,
mmu-mir-8103, mmu-mir-8104, mmu-mir-8105, mmu-mir-8106, mmu-mir-8107, mmu-mir-8108, mmu-mir-8109, mmu-mir-8112, mmu-mir-8114, mmu-mir-8116, mmu-mir-8119, mmu-mir-8120, mmu-mir-877, mmu-mir-879, mmu-mir-9-3, mmu-mir-92a-1, mmu-mir-92b, mmu-mir-93, mmu-mir-9769, mmu-mir-98, mmu-mir-99b
